Thyroid Nodule
Homo sapiens, Enrichr library DisGeNET

Set type: genes associated with a disease
Resource: https://www.disgenet.org

Genes (65):
ECM1, TERT, SLCO6A1, CD274, NRAS, MIR221, KIT, HRAS, VEGFA, RET, SLC5A5, TGFB1, EIF1AX, GFRA1, TSHR, IL6, GSTP1, PAX8, APP, CXCR6, BRAF, TG, LEP, TNFSF8, QPRT,
F9, CCDC6, IL6R, PTCH1, DICER1, CALCA, KRAS, TPO, TMPRSS4, HMGA2, BIRC5, PTGS2, DPP4, TPM3, NTRK1, SSTR2, PPP3R1, TAS2R38, GHR, TNFRSF8, ANGPT2, PPARG, GNB3, MIR145, NCOA4,
IGF1, KCNJ6, AR, ADCY6, FOSL1, PTN, XRCC1, HLTF, LGALS3, CLU, ETS1, MT-CO2, GSTK1, ARRB2, SFN
